TGFB3 (Homo sapiens): relations recorded in curated interaction databases

TGFB3 interacts with ACVRL1 (DIP/HPRD) [PMID 10187774]; CCL20 (IntAct/BioGRID) [PMID 21988832]; CCN2 (HPRD) [PMID 10457363]; CHMP2A (IntAct/BioGRID) [PMID 21988832]; ELAVL1 (BioGRID) [PMID 19322201]; ENG (BioGRID/HPRD) [PMID 1326540, 9872992]; FMOD (HPRD) [PMID 8093006]; FMR1 (IntAct) [PMID 31413325]; HTRA4 (IntAct/BioGRID) [PMID 31470122]; ITGAV (IntAct/DIP/HPRD) [PMID 11821050, 25383667]; ITGB6 (IntAct/DIP/HPRD) [PMID 11821050, 25383667]; LTBP3 (HPRD) [PMID 12062452]; SDC4 (IntAct/BioGRID) [PMID 21988832]; TGFB2 (HPRD) [PMID 11157754]; TGFBR1 (BIND/IntAct/DIP) [PMID 7852346, 10187774, 21423151]; TGFBR2 (BIND/IntAct/DIP/BioGRID) [PMID 7852346, 7878020, 9872992, 11157754, 11382746, 11850637 and 2 more]; TGFBR3 (IntAct/HPRD) [PMID 11382746, 21423151]; TXNRD2 (HPRD) [PMID 15247411]; VASN (BioGRID) [PMID 15247411]; ZMYM3 (IntAct/BioGRID) [PMID 30021884].
TGFB3 is in a complex with ITGAV (CORUM) [PMID 11821050]; ITGB6 (CORUM) [PMID 11821050]; TGFBR1 (CORUM) [PMID 11752591, 16289576]; TGFBR2 (CORUM) [PMID 11752591, 11850637, 16289576].